CHORDC1
Homo sapiens, miEAA, NPInter mature

microRNAs (93):
hsa-miR-367-3p, hsa-miR-376c-3p, hsa-miR-218-1-3p, hsa-miR-155-3p, hsa-miR-29b-2-5p, hsa-miR-548b-3p, hsa-miR-33a-3p, hsa-miR-381-3p, hsa-miR-3149, hsa-miR-508-3p, hsa-miR-374b-3p, hsa-miR-330-3p, hsa-miR-1297, hsa-miR-411-3p, hsa-miR-31-5p, hsa-miR-92a-1-5p, hsa-miR-15b-3p, hsa-miR-335-3p, hsa-miR-590-3p, hsa-miR-501-3p, hsa-miR-4282, hsa-miR-296-3p, hsa-miR-3119, hsa-miR-3681-3p, hsa-miR-3162-5p,
hsa-miR-497-3p, hsa-miR-532-3p, hsa-miR-3065-3p, hsa-miR-520d-3p, hsa-miR-429, hsa-miR-4297, hsa-miR-140-3p, hsa-miR-320c, hsa-miR-578, hsa-miR-1226-3p, hsa-miR-1197, hsa-miR-379-3p, hsa-miR-200c-3p, hsa-miR-877-3p, hsa-miR-2054, hsa-miR-33b-3p, hsa-miR-502-5p, hsa-miR-18a-3p, hsa-miR-300, hsa-miR-27b-3p, hsa-miR-154-3p, hsa-miR-186-3p, hsa-miR-192-3p, hsa-miR-524-3p, hsa-miR-374a-3p,
hsa-miR-96-5p, hsa-miR-377-3p, hsa-miR-584-5p, hsa-miR-218-2-3p, hsa-miR-539-5p, hsa-miR-600, hsa-miR-195-3p, hsa-miR-25-3p, hsa-miR-1271-3p, hsa-miR-200a-3p, hsa-miR-299-3p, hsa-miR-216a-3p, hsa-miR-380-3p, hsa-miR-487a-3p, hsa-miR-424-3p, hsa-miR-320b, hsa-miR-26a-2-3p, hsa-miR-29c-3p, hsa-miR-200b-3p, hsa-miR-200b-5p, hsa-miR-182-3p, hsa-miR-10a-3p, hsa-miR-655-3p, hsa-miR-363-5p, hsa-miR-15a-3p,
hsa-miR-202-3p, hsa-miR-18b-5p, hsa-miR-452-3p, hsa-miR-194-3p, hsa-miR-374c-5p, hsa-miR-16-1-3p, hsa-miR-506-3p, hsa-miR-92b-3p, hsa-miR-369-3p, hsa-miR-144-3p, hsa-miR-493-5p, hsa-miR-802, hsa-miR-361-3p, hsa-miR-514b-3p, hsa-miR-320a-3p, hsa-miR-489-3p, hsa-miR-4465, hsa-miR-26b-3p
